# spinocerebellar ataxia 1

Organism: Mus musculus
Source: Rat Genome Database disease ontology annotations
Evidence codes: IAGP association of genotype and phenotype; ISO sequence orthology

An autosomal dominant cerebellar ataxia that is characterized by ataxia, dysarthria, dysphagia, dystonia and peripheral neuropathy that begins in early adulthood, has material basis in the expanded (CAG)n trinucleotide repeat of ataxin-1 gene on chromosome 6p22.

Genes annotated directly (1):
- Atxn1 (ataxin 1): IAGP from MouseDO; ISO from OMIM; ISO from ClinVar PMID:25741868

Identifier: DOID:0050954
Synonyms: ATXN1-RELATED CONDITION; cerebelloparenchymal disorder I; CPD1; Menzel type OPCA; olivopontocerebellar atrophy I; olivopontocerebellar atrophy IV
Parent terms: is a autosomal dominant cerebellar ataxia
